Compound: RPR-120844
Species: Homo sapiens
Database: Probes & Drugs

Targets (6):
- PLAT (plasminogen activator, tissue type): biochemical pActivity 5.07
- PRSS2 (serine protease 2): biochemical pActivity 6.28
- F2 (coagulation factor II, thrombin): biochemical pActivity 6.0
- PLG (plasminogen): biochemical pActivity 5.36
- PROC (protein C, inactivator of coagulation factors Va and VIIIa): biochemical pActivity 5.62
- F10 (coagulation factor X): biochemical pActivity 8.15
